COV504
Homo sapiens, Harmonizome dataset CCLE Cell Line Gene CNV Profiles

cell line derived from ovary (Cancer Cell Line Encyclopedia)

Set type: cell line
Association: gene-cell line associations by copy number variation of gene across cell lines
Measurement: copy number variation by microarray

High copy number (941):
CANT1, RNF135, EVI2B, KLK14, KLK13, UNK, MIR4733, WBP2, UNC13D, EVI2A, OMG, C1QTNF1-AS1, ADAP2, DPRXP4, CDC123, C1QTNF1, TEFM, DKFZP434A062, GPSM1, QSOX2, PAM, ERCC8, CEP131, NDUFAF8, TEPSIN,
CHMP6, MIR338, BAIAP2-DT, MIR1250, MIR657, MIR3065, SGSH, SLC26A11, MIR4730, ENDOV, BAIAP2, TMEM105, MIR4740, LINC00482, RBFOX3, SLC38A10, MIR3186, ATAD5, IPO11, MACIR, ZACN, EXOC7, SRSF2, METTL23, MIR636,
UBALD2, ST6GALNAC1, FOXJ1, RNF157-AS1, QRICH2, FLJ45079, LOC100507351, SPHK1, SYNGR2, MGAT5B, TK1, AFMID, PRPSAP1, UBE2O, IL40, SOCS3, BIRC5, TMEM235, TMC8, TMC6, MFSD11, TNRC6C, SCARNA16, SNHG20, JMJD6,
MXRA7, RNF157, ELOVL7, ZC2HC1B, STX11, SF3B5, PLAGL1, LTV1, HYMAI, LOC285740, FUCA2, ADAT2, PEX3, SNORD1A, ST6GALNAC2, SNORD1B, MIR3616, NDUFAF2, SH3GL1P2, LINC00673, SOX9, C3orf70, HIVEP2, LOC153910, ADGRG6,
VTA1, TMEM8B, CCDC134, SREBF2, SPAAR, HRCT1, HINT2, OR13J1, SPAG8, NPR2, OR2S2, FAM221B, RECK, VPS8, SUZ12P1, CDC42EP4, ARL16, GCGR, PPP1R27, P4HB, MCRIP1, MAFG-AS1, SIRT7, MAFG, PYCR1,
ARHGDIA, ALYREF, CCDC137, TSPAN10, PDE6G, OXLD1, RFNG, FASN, PCYT2, NPB, SLC25A10, DUS1L, DCXR, RAC3, GPS1, ANAPC11, MYADML2, STRA13, ASPSCR1, NOTUM, MRPL12, LRRC45, HGS, TEX19, UTS2R,
CD7, SECTM1, NARF, CYBC1, HEXD, WDR45B, FOXK2, FSCN2, ACTG1, FAAP100, NPLOC4, IL17D, CRYL1, IFT88, PHACTR2, GLIPR2, RNF213, LOC100294362, LINC01277, EIF4A3, GAA, CARD14, NPTX1, MIR4739, ENPP7,
CBX4, CBX8, CBX2, OGFOD3, MIR4316, CRLF3, ZMYND19, ARRDC1, ARRDC1-AS1, DPH7, MRPL41, LOC100128770, IL32, BICDL2, THOC6, MMP25, HCFC1R1, CLDN6, TNFRSF12A, CLDN9, PGS1, AANAT, GALR2, SRP68, RHBDF2,
CYGB, PRCD, SNHG16, SNORD1C, FCGRT, RCN3, CMIP, LINC00511, LRRC37BP1, TBC1D29P, CPSF4L, MTNAP1, COG1, SSTR2, VCF1, MEI1, TEAD1, ZNF750, RAB40B, FN3KRP, TBCD, FN3K, NF1, PDHA1, SCARNA9L,
RPS6KA3, NSRP1, MIR423, MIR3184, SLC6A4, BLMH, EFCAB5, KCNJ2-AS1, KCNJ2, LINC00926, TCF12, ENGASE, SLC16A3, CSNK1D, CCDC57, QTGAL, CGNL1, PNPLA7, EGFEM1P, DNAH17, TRIM47, MRPL38, TRIM65, CDK3, EVPL,
FBF1, SEC14L1, MIRLET7F1, MIRLET7A1, MIRLET7D, LINC02603, UTRN, PARVA, PER2, LOC151174, LOC643387, HES6, SLC39A11, LOC729683, LIMD2, STRADA, METRNL, MAP3K15, MIR23C, LOC729609, BCLAF3, EIF1AX, MAP7D2, SH3KBP1, CPD,
GOSR1, TMIGD1, GPRC5C, KIF19, GPR142, BTBD17, DNAI2, NAT9, MGC16275, NHERF1, CD300LF, MIR3615, RPL38, CD300E, TTYH2, LOC400620, RAB37, HID1, CDR2L, MRPL58, ATP5PD, NUP85, JPT1, SUMO2, OTOP2,
OTOP3, NT5C, ARMC7, KCTD2, SLC16A5, CD300C, CD300LD, CD300LD-AS1, KCNJ16, FDXR, GRIN2C, MIF4GD, MRPS7, LOC100287042, GGA3, TBC1D16, ANXA4, PVALEF, MIR3678, GRB2, LGALS3BP, TIMP2, CEP295NL, ZBTB2, DCPH1,
USP36, VIP, MYCT1, TEN1, TEN1-CDK3, ACOX1, RGS17, MTRF1L, FBXO5, ARSG, SLC16A6, FAM20A, WIPI1, MIR635, PRKAR1A, ABCA10, ABCA6, MIR4524B, MIR4524A, MAP2K6, ABCA9, UBE2F-SCLY, KLHL30, UBE2F, ILKAP,
SCLY, ESPNL, AKAP12, MTHFD1L, CDKL5, RS1, ABCA8, RAMP1, RBM44, TACO1, KCNH6, ACE, CYB561, LRRC37A3, MAP3K3, GH2, PSMC5, FTSJ3, TCAM1P, DDX42, PRR29, CSH2, SMARCD2, GH1, CCDC47,
ICAM2, CD79B, CSH1, EPM2A, RAB32, FBXO30, LOC100507557, SHPRH, PPEF1, ADGRG2, PHKA2, PHKA2-AS1, MIR4738, GALK1, H3-3B, CCDC40, LOC100288069, SLC38A12, CD300A, CD300LB, USH1G, LINC00469, CSHL1, LINC00115, SLC25A19,
LINC01128, NMBR, PPP1R14C, RAET1G, RAET1E-AS1, RAET1L, ULBP2, ULBP1, RAET1K, RAET1E, ULBP3, RMND1, CYTH1, SYNE1, APOH, ABCA5, TBC1D3P2, PSMD12, GNA13, DDX5, MIR5047, POLG2, MIR3064, MILR1, SUMO4,
ZC3H12D, PPIL4, KATNA1, LRP11, NUP43, LOC100128176, UST, DCAF7, AMZ2P1, LOC100507564, CEP78, SCN4A, PCMT1, SNORA50C, ERN1, SNORD104, CACNG1, ITGB4, SAP30BP, ERLN, SMIM5, RECQL5, LOC646862, ZNF584, ZNF211,
ZSCAN4, LOC100131496, FADS6, LINC00578, CDH13, HELZ, CCDC14, ROPN1, MIR5002, SLC27A5, ZBTB45, TSEN54, CASKIN2, TMEM94, LLGL2, MYO15B, ZNF132, TMEM37, SCTR, EFCAB3, KRT18, KRT8, SDK2, AMZ2, LOC440461,
MIR634, LINC00674, KPNA2, SNORA38B, NOL11, CCDC170, WT1, RGS9, CEP95, AXIN2, TEX2, PECAM1, TAB2, PLEKHM1P1, ARHGAP27P1, LRP8, CACNG5, LOC100128398, EPB41L5, TMEM185B, RALB, INHBB, LINC01101, TFCP2L1, CLASP1,
RNU4ATAC, ZNF324B, ZNF324, ZNF446, DENND1A, GLI2, CENPBD2P, GRM1, TRIM28, CHMP2A, UBE2M, GINM1, INTS2, MZF1, LOC100131691, TMEM177, PTPN4, CFAP221, NACA2, METTL2A, CLEC18C, LINC02875, TBX2, TANC2, MRC2,
MARCHF10, EYA2, BPTF, C17orf58, PITPNC1, ZNF256, SAMD5, C19orf18, ZNF606, SMURF2, CEP162, RIPPLY2, MRAP2, TBX18, NCOA3, PRSS35, CACNG4, KATNBL1P6, ADGB, STXBP5, TENT5A, ZMYND8, SNX14, TLK2, EIF4B,
TBX4, SEPTIN9, MED13, KALRN, SASH1, LOC439994, IRAK1BP1, HMGN3-AS1, ELOVL4, TTK, LATS1, BAHCC1, CYB5R4, MIR3121, RWDD2A, PGM3, DOP1A, ME1, NT5E, NIFK-AS1, NIFK, TSN, MIR4464, SNAP91, STXBP5-AS1,
BACH2, UBE3D, FARS2, FLJ12825, HOXC5, HOXC4, MIR615, LCA5, SULF2, SH3BGRL2, FNDC3A, IBTK, TRIM29, BRIP1, XPR1, TP63, SNX4, PHIP, HMGN3, C10orf105, CFAP206, CDH23, GJA10, CMBL, AKIRIN2,
ORC3, LYRM2, MDN1, SPACA1, TPTE2, ECPAS, TPBG, PRKCA, ZSCAN22, MIR4754, A1BG-AS1, A1BG, ZNF497, ZNF837, RARS2, SLC35A1, SORL1, CASP8AP2, LINC01590, C6orf163, SMIM8, CAMP, MIR4443, ACBD6, LINC01341,
PM20D2, SRSF12, PNRC1, GABRR1, LINC01621, FFAR3, UBE2J1, RRAGD, MAP3K7, CDC25A, LMTK1, TLCD5, POU2F3, LOC649133, WWTR1-AS1, HTR1E, CGA, ZNF292, GJB7, PPM1D, ANKRD6, CEP112, SCCPDH, RNGTT, GABRR2,
SPATA45, AHCTF1, BCKDHB, LOC646903, PFN2, RNF13, SC5D, TM4SF4, WWTR1, SNORD50B, SNORD50A, SNHG5, ANKUB1, COMMD2, ESR1, SYNCRIP, GORASP2, GAD1, OAF, TM4SF1, TM4SF18, CHSY1, FFAR2, CNST, EIF2A,
SERP1, HLTF, HLTF-AS1, HPS3, TLK1, ARHGEF12, DGKE, MTVR2, MIR3614, TRIM25, CP, CNR1, SMG7-AS1, SMG7, NCF2, APOBEC4, ARPC5, BCAS3, CYSLTR2, LOC100128682, HIBCH, RPS5, TSC22D2, AKAP19, FXYD3,
HPN, ZNF792, FXYD7, LGI4, FXYD1, GRAMD1A, SCN1B, HPN-AS1, SELENOT, FXYD5, FAM187B, PARD3B, CSNK1G2-AS1, ADAT3, SCAMP4, COIL, MSTN, NMNAT2, C17orf67, USF2, HAMP, MIR5196, CD22, FFAR1, MRPS23,
CUEDC1, LSR, MAG, LINC01106, ANKFN1, NOG, AKAP1, SRSF1, VEZF1, ZNF30, RNF126P1, SCPEP1, RGL1, LPO, MPO, OR4D2, EPX, MSX2P1, OR4D1, MKS1, DYNLL2, MIR142, MIR4736, SUPT4H1, TSPOAP1,
AIG1, PLEKHG1, MMD, PCTP, TOM1L1, COX11, TSPOAP1-AS1, CHAD, RSAD1, ACSF2, EPN3, CACNA1G-AS1, SPATA20, MYCBPAP, LRRC59, SVIL, HLF, SPATA31H1, ZNF512, TMEM100, MRPL27, EME1, STXBP4, LOC284080, HSF5,
RNF43, SEPTIN4, MTMR4, EHF, TP53TG3D, NME2, NME1, NME1-NME2, STK3, XYLT2, LINC02089, UPP1, KIF2B, ITGA3, P2RY13, TMEM92, TEX14, RAD51C, NOTCH1, SENP8, SIAH2, GRAMD2A, TMEM14EP, GPR87, GPR171,
P2RY14, SAMD14, PPP1R9B, SGCA, H1-9P, COL1A1, UTP18, P2RY12, MBNL1-AS1, IGSF10, MIR5186, AADACL2, MBTD1, ERICH6, PDK2, SMG8, CLRN1, CLRN1-AS1, LINC02877, LSG1, FAM43A, AADACP1, PPM1E, CA4, HOXB1,
HOXB4, HOXB5, MIR10A, ARHGEF26, MIR4729, YPEL2, MIR301A, PRR11, GDPD1, MIR454, SKA2, P2RY1, ATP13A3-DT, ATP13A3, GP5, LRRC15, CPN2, LINC00887, LOC100507391, HES1, MED12L, MBNL1, SCARNA20, AADAC, MGC2889,
ARHGEF26-AS1, ATP13A5, PLAAT1, RAP2B, HOXB6, HOXB-AS3, HOXB7, PTRH2, HOXB8, HOXB9, MIR196A1, DHX36, DHX40, HOXB3, HOXB2, LOC647323, DPPA2P3, GPR149, SUCNR1, MIR4737, RNFT1, WFDC21P, LOC653653, CHCT1, TBC1D3P1-DHX40P1,
PRAC1, HOXB13, PRAC2, MIR3185, OTOL1, CLTC, CA10, TMEM44-AS1, TMEM44, DLG1-AS1, MIR4797, MME, TRIM59, DLX3, DLX4, MFSD1, LXN, PGBD5, RARRES1, GFM1, HEATR6, MELTF-AS1, ATP5MC1, TTLL6, CALCOCO2,
SENP5, ANKRD40, LUC7L3, KBTBD2, OPA1-AS1, ABCC3, GIP, SNF8, UBE2Z, IGF2BP1, CEP19, LOC100507537, ARL14, PIGX, KPNA4, SCARNA7, PCYT1A, LINC00885, TM4SF19, DYNLT2B, TM4SF19-DYNLT2B, MIR3919, SLC51A, IQCJ, ZDHHC19,
C3orf80, IFT80, MIR16-2, MIR15B, SMC4, BDH1, PAK2, SPTSSB, B3GALNT1, PPM1L, XXYLT1, PHOSPHO1, FLJ40194, GNGT2, ABI3, B4GALNT2

Low copy number (1050):
EHMT1, C11orf42, ZNF418, ZNF417, KYAT3, BCORL1, LMCD1-AS1, ZNF274, XBP1, LINC00312, ABHD12B, UBE2G2, MIR4693, NEGR1, FKBP1AP1, ZSCAN18, ZNF544, TIGD4, FHIP1B, DAPK2, RBMXL1, ZNF8, ZSCAN1, ZNF135, DMAC2L,
ZNF671, NTSR2, MIR4429, ATL1, OR56B4, NCAM2, PARPBP, EVI5L, PYGL, LMCD1, MAP4K5, PMCH, MAP2K7, ZNF154, OR52B2, ZNF552, ZNF551, OR52W1, MIR4778, MIR602, ZNF814, ZNF587B, LRRC8E, ZNF587, ZNF586,
ZNF329, ACTRT1, ZNF776, FLJ22184, LYPLA2P2, ARFIP1, CDKL1, LPIN1, NIN, GBP2, GBP1, POM121L8P, SMIM18, MANSC4, MRPS35, REP15, PTHLH, MGLL, GGT3P, TMIE, FGF7P3, TNFRSF11B, TUBBP5, PTPN12, OR11H2,
RFX3, OR4Q3, PXK, ZFP14, LIN52, ZNF710, KAZN, SAV1, GREB1, GTF2E2, KLHL42, PLEKHH2, CALN1, HERC1, USP18, ELF4, CD9, NEGR1-IT1, PPFIBP1, TTTY18, TTTY19, RGS6, CHD6, FBLN5, TSPY8,
TSPY1, TTTY20, AP3B1, TTTY5, RBMY2FP, FAM197Y2, FAM197Y5, YWHAEP7, SGSM3, CTNNA2, SMCO2, DDT, DDTL, AGAP4, WASHC2C, FHDC1, FYB1, TBC1D3B, KLK15, TTTY22, TSPY4, TSPY3, WWC1, CACNA1B, CCDC144BP,
B3GALT2, FAM106A, MIR3140, MIR4453HG, MIR4453, ERC2, TSPEAR, RNU6-76P, GABRG3, LOC285762, TTC7B, DONSON, SON, FAT2, TMEM170A, UPK1A, UPK1A-AS1, ETV2, ZBTB32, COX6B1, TMEM147, LOC100506469, GAPDHS, ATP4A, HAUS5,
RBM42, PROSER3, LIN37, ARHGAP33, PRODH2, HSPB6, U2AF1L4, PSENEN, IGFLR1, TMEM154, CRYZL1, SSUH2, PPP1R12A, GART, ATP5PO, SLC5A3, MRPS6, UBAP1L, KBTBD13, SPG21, ANKDD1A, RASL12, SLC51B, SMIM11, KCNE2,
LINC00310, ARF2P, LINC02210, LRFN3, POLR2I, WDR62, NPHS1, HCST, KMT2B, TYROBP, TBCB, COX7A1, ZNF565, ZNF146, OR4C11, IL10RB-DT, IL10RB, DNAJC28, LINGO2, IFNAR2, LINC00649, LINC01548, SCGB1B2P, SCGB2B2, WTIP,
IFNAR1, ZNF302, ZNF599, ZNF181, LOC400685, PIF1, PLEKHO2, KCTD15, MTFMT, ARHGAP27, KRTDAP, DMKN, SBSN, CFDP1, THAP8, CLIP3, ALKBH6, SDHAF1, NFKBID, APLP1, KIRREL2, FBXW7, CAPNS1, MAN1A1, OLIG1,
SPATA32, MAP3K14-AS1, GARRE1, GPI, UBA2, PDCD2L, SCGB2B3P, TMEM50B, MIR1272, RBPMS2, IFNGR2, USP32P2, STH, MAP3K14, SYNE4, ZBTB11-AS1, PCNP, ARB2BP, PDCL3P4, TRMT10C, ZBTB11, HLA-DQA1, FMNL1, OLIG2, IMPG2,
PCLAF, OAZ2, TUSC7, CEBPG, LRP3, CEBPA, CEBPA-DT, SLC7A10, HEXIM1, HEXIM2, C1QL1, CLIC6, NOS2, HIGD1B, CEP97, RPL24, MAPT-IT1, SENP7, PAXBP1-AS1, EPCIP, SYNJ1, CFAP298, LSM14A, WDR87, LOC644554,
RAI14, ZNF781, ZFP30, ZNF607, ZNF540, ZNF571-AS1, ZNF571, ZNF573, ZNF569, RHPN2, GPATCH1, FAAP24, ACBD4, LINC00160, LYRM9, GFAP, DNAAF19, GJC1, EFTUD2, KIF18B, PLEKHM1, FOXN1, SPAG5-AS1, SPAG5, RSKR,
PIGS, UNC119, ALDOC, CDC50CP, SLC13A2, PPY2P, PYY2, NXPE3, LGALS9C, CSNK1G1, ADAM11, TRIP4, LINC00159, PAXBP1, EPCIP-AS1, TFG, TCP10L, SNORA80A, URB1-DT, LGALS9, EVA1C, MIR4522, WSB1, ZNF527, ZNF793,
ZNF570, HMGN1, TDRD12, SLC7A9, NUDT19, RGS9BP, CHST8, BRWD1-AS1, MIS18A, DPF1, NBEAL1, NMT1, DCAKD, IFNL1, IFNL2, PDCD5, ACP7, LOC400684, ZNF507, DPY19L3, ANKRD55, TRAF4, SNORD4B, NEK8, TLCD1,
SNORD42A, SLC46A1, TSLIG3C, SPRED3, RASGRP4, GGN, LINC03103, PSMD8, SEBOX, MIR4723, VTN, VMA12, SARM1, TNFAIP1, TMEM97, IFT20, KRT18P55, NLK, TBC1D23, TOMM70, LNP1, PPP1R14A, SPINT2, CD300LG, SOST,
DUSP3, CFAP97D1, ZNF875, TSHZ3, LOC284412, SH3BGR, TMEM45A, MRAP, URB1, SYCN, NCCRP1, GMFG, LRFN1, IFNL3, IQGAP2, ANKRD27, PAWR, SUMO3, CAPN12, LINC01547, LINC00662, CBR1, SETD4, SPPL2C, CDKN2B,
CBR3, MRPS12, SARS2, FBXO17, CHAF1B, MIR4732, ERAL1, MIR451B, MIR451A, MIR144, BLTP2, FBXO27, MORC3, SDF2, SNORD4A, SNORD42B, RPL23A, PROCA1, SUPT6H, RAB34, LGALS7B, LOC644189, KCNK6, YIF1B, C19orf33,
CATSPERG, COL8A1, POLDIP2, PPY, MPP2, MIR4760, FAM215A, DHX8, ETV4, NFKBIZ, ZNF546, PSMC4, PLEKHF1, POP4, C19orf12, NIT2, B3GALT5-AS1, MDFI, ZNF780A, ZNF780B, DYRK1B, B3GALT5, ITSN1, MPP3, TMEM101,
NAGS, MEOX1, LINC00114, DBF4B, GRID2, MIR641, SOD1, PSMG1, SCAF4, BRWD1, TBC1D3P5, SERTAD1, SERTAD3, MIR802, GET1, ZPLD1, LCA5L, IGSF5, RCAN1, LEUTX, MIR4530, ZFP36, PAK4, MED29, PAF1,
SAMD4B, LINC01426, SUPT5H, DLL3, TIMM50, PLEKHG2, RPS16, LGALS14, LOC100505835, CLC, PEPD, LGALS4, MAPT-AS1, EIF3K, NFKBIB, CCER2, PICSAR, LINC00163, HNRNPL, ECH1, RINL, SIRT2, PHF12, DHRS13, FLOT2,
MIR3921, SIM2, PYY, MIR2117, LOC152225, SPATA31A1, ZNF536, LOC100129027, FBL, TAFA5, ITGA2B, DSCAM-AS1, HDAC5, G6PC3, LSM12, TSPY2, MEIOC, CCDC43, ZNF850, LINC00906, HIPK4, PRX, PLD3, KRTAP19-8, CCNP,
TTC9B, MYOM2, DSCR8, DSCR4, DSCR10, ZNF383, UQCRFS1, LGALS16, LGALS17A, EID2B, LOC100129935, EID2, SELENOV, LGALS13, UBTF, TMUB2, ATXN7L3, ASB16-AS1, ASB16, ITGB2, ITGB2-AS1, KCNE1, ACTN4, SLX9, LGALS7,
MAP4K1, CRYBA1, MYO18A, PIPOX, FAM222B, URI1, SPATC1L, FTCD, SSR4P1, PCBP3, COL6A1, COL6A2, ARL4D, PIGP, HROB, ZNF567, ZNF790, LINC00636, C19orf47, HUNK, FZD2, CDKN2B-AS1, KRTAP11-1, KRTAP21-3, KRTAP21-2,
KRTAP21-1, AKT2, BLVRB, MAP3K10, KRTAP7-1, ETS2, DSCAM-IT1, LINC00323, PLAC4, MIR3197, PCP4, RETNLB, LOC728752, ZNF566, SHKBP1, GRN, SLC25A39, FAM171A2, RUNDC3A, SLC4A1, ZNF529, ZNF382, ZNF260, LINC00189, VSTM2B,
PKNOX1, U2AF1, GRIK1-AS1, NDUFV3, LRRC3, LRRC3-DT, CFAP410, GRB7, KRTAP10-3, KRTAP10-2, KRTAP10-1, TSPEAR-AS2, KRTAP10-6, KRTAP10-5, KRTAP10-4, COL18A1-AS2, SEZ6, MIR150, SNORD32A, SNORD34, SNORD33, RPL13A, RPS11, SNORD35A, SNORD35B,
ZFP82, POFUT2, LOC642852, GPATCH8, DSCR9, CNTLN, LINC00113, ZNF790-AS1, MCM3AP-AS1, LSS, CCDC54, KRTAP12-1, KRTAP12-2, RUNX1-IT1, KRTAP10-8, KRTAP12-3, KRTAP12-4, KRTAP10-9, KRTAP10-11, KRTAP10-10, KRTAP8-1, LINC00882, BACE2, FKBPL, EPHA6,
ATF6B, CEP89, TRAT1, ZNF585B, ZNF585A, MAPT, BBX, MIR3123, ZNF284, CBS, RYR1, LTN1, LINC00635, ZNF420, PFKL, AIRE, ICOSLG, NUFIP2, LOC100133286, PWP2, GATD3, LTBP4, ABR, VPS26C, TTC3,
RIPPLY3, ZNF345, RSPH1, TFF1, ADGRG7, KRTAP20-4, KRTAP6-3, KRTAP20-1, KRTAP22-1, KRTAP22-2, KRTAP6-2, KRTAP6-1, AIF1, KRTAP20-3, KRTAP20-2, TNXA, CYP21A1P, CYP21A2, PLCD3, ZPBP2, MCM3AP, TFF3, ADAMTS1, KCNJ15, RRP1,
LOC284837, CSTB, RRP1B, PDXK, KRTAP9-9, KRTAP13-4, KRTAP13-3, KRTAP15-1, FLT3LG, PIH1D1, ALDH16A1, EIF1, GAST, PTTG1IP, ZNF45, LOC100379224, ZNF155, ZNF221, ZNF225, ZNF230, ZNF224, KRTAP13-1, MIR4327, KRTAP13-2, KRTAP27-1,
KRTAP23-1, KRTAP26-1, ZNF234, CLDN17, ZNF112, ZNF235, KRT38, LOC100505782, KRT31, ZNF461, BACH1, USP16, CCT8, MAP3K7CL, RWDD2B, RIPK4, DNMT3L, LINC00111, CYYR1, IKZF3, G6PC1, AARSD1, RND2, PTGES3L-AARSD1, VAT1,
RPL27, IFI35, PTGES3L, ZNF829, ZNF285, TFF2, TMPRSS3, MX2, HHLA2, ABI3BP, CDK12, FLOT1, IER3, TUBB, MDC1, MCCD1, LINC00314, KRTAP4-9, KRTAP4-1, KRTAP4-3, KRTAP4-2, KRTAP4-5, KRTAP4-4, KRTAP4-6, CMSS1,
FILIP1L, SNORD84, MIA-RAB4B, RAB4B-EGLN2, EGLN2, SNRPA, RAB4B, MIA, KCNIP4, NCR3, TNF, LST1, NFKBIL1, LTB, LTA, ATP6V1G2, ZNF222, ZNF223, MIR4646, APOM, LY6G5C, LY6G5B, CSNK2B, GPANK1, C6orf47,
KRTAP19-7, DIP2A-IT1, C4B, DXO, WHR1, C4B_2, C4A, MIR1236, GSDMB, ADAMTS5, MIR4759, ORM2, YBEY, CCDC200, TMEM106A, NBR1, CIP2A, ZNF295-AS1, ZBTB21, KRTAP9-2, DZIP3, MIR4523, MIR5707, KRTAP17-1, KRTAP16-1,
RPL35, WDR38, UMODL1-AS1, NBR2, KRT10, KRT28, KRT10-AS1, B9D2, EXOSC5, OLFML2A, TMEM91, BCKDHA, KRT39, KRT12, KRT23, KRT20, KRTAP3-2, KRTAP3-3, KRTAP3-1, KRT40, KRTAP1-5, TGFB1, KRTAP19-2, KRTAP19-3, KRTAP19-1,
KRTAP19-6, KRTAP19-4, KRTAP19-5, DKKL1, MICB, SLC17A7, GFY, PTH2, ADGRD2, NR5A1, HAP1, INSIG1, KRT32, KRT35, STAC2, CACNB1, RPL19, KRT36, ARL5C, KRT17, KRT42P, BCL3, KRT16, APOE, ARPC5L,
CEACAM16, GOLGA1, TOMM40, NECTIN2, LOC100505715, ZNF226, KRTAP24-1, KRTAP25-1, LINC00307, CLDN8, KRT34, PLXDC1, LRRC37A11P, FBXO47, ZNF227, ZNF233, CRYAA, KRT37, HEMK2, RSPH6A, HLA-DRA, LINC00479, PAXIP1-DT, ATAT1, C6orf136,
DHX16, LINC00671, NRM, PPP1R18, VPS25, WNK4, COA3, CNTD1, AOC4P, AOC2, BECN1, RAMP2-AS1, AOC3, RAMP2, RUNDC1, KRTAP10-7, PSME3, MIR4531, CEACAM19, ZNF568, HTR5A-AS1, TSBP1, PAXIP1, PAXIP1-AS2, IGSF23,
ZNF180, IFT57, HLA-DRB5, ZNF229, KRTAP4-7, ZNF428, SRRM5, ZNF576, CADM4, DKFZP434J0226, IGFL2, MYH15, LINC00910, LINC00161, KRTAP9-1, KRTAP4-8, KRTAP4-12, SHH, NUMBL, COQ8B, MIR155, LINC00515, AGPAT3, SNORD117, DDX39B,
KRTAP9-4, KSR1, ACTMAP, ZNF609, CNPY1, HLA-B, ATP6V1G2-DDX39B, CFB, SNORD48, EHMT2, HSPA1B, SLC44A4, NEU1, SNORD52, ZBTB12, C2, SNHG32, LY6G6C, LY6G6E, LY6G6D, VWA7, CLIC1, MPIG6B, DDAH2, VARS1,
LY6G6F, ABHD16A, SAPCD1, MSH5-SAPCD1, MSH5, TNXB, SKIC2, NELFE, ORMDL3, KCNJ6, WDR88, CD47, C21orf58, KRT33A, MIR595, PCNT, CYP2S1, MNX1, MNX1-AS1, CYP2A13, AXL, TMEM160, B3GNT8, ERICH4, DMAC2,
KRTAP1-3, CD37, TEAD2, KRTAP10-12, FBXO46, COL18A1-AS1, MIR642B, MIR642A, KASH5, SIK1, MIR181A2HG, MIR181B2, MIR181A2, KRT13, KRT14, FKBP10, JUP, P3H4, CBLC, KRT9, TRAPPC6A, APOC4-APOC2, RELB, CLASRP, APOC4,
APOC1, GEMIN7, APOC1P1, ZNF296, PPP1R37, BCAM, APOC2, BLOC1S3, EXOC3L2, DMWD, DMPK, ZNF404, LOC100131347, LASP1NB, CYP2B7P, BTNL2, LINC00112, HTR5A, SPMAP1, MIR4727, TRAPPC10, SNORA21, CWC25, PIP4K2B, MX1
